Organism: Homo sapiens
Source: miEAA, miRTarBase mature

microRNAs (55):
- hsa-miR-4484
- hsa-miR-6867-3p
- hsa-miR-1268b
- hsa-miR-4267
- hsa-miR-4692
- hsa-miR-3065-3p
- hsa-miR-224-5p
- hsa-miR-4778-3p
- hsa-miR-4282
- hsa-miR-665
- hsa-miR-6865-3p
- hsa-miR-1323
- hsa-miR-1976
- hsa-miR-4803
- hsa-miR-3619-5p
- hsa-miR-383-3p
- hsa-miR-6875-3p
- hsa-miR-1470
- hsa-miR-759
- hsa-miR-6776-3p
- hsa-miR-370-3p
- hsa-miR-873-5p
- hsa-miR-6768-3p
- hsa-miR-1236-5p
- hsa-miR-142-5p
- hsa-miR-585-3p
- hsa-miR-6893-3p
- hsa-miR-4469
- hsa-miR-4685-3p
- hsa-miR-548o-3p
- hsa-miR-4645-5p
- hsa-miR-6124
- hsa-miR-155-5p
- hsa-miR-5590-3p
- hsa-miR-103a-2-5p
- hsa-miR-4514
- hsa-miR-4287
- hsa-miR-214-3p
- hsa-miR-4753-5p
- hsa-miR-3174
- hsa-miR-30a-5p
- hsa-miR-7113-3p
- hsa-miR-3620-3p
- hsa-miR-5586-3p
- hsa-miR-340-5p
- hsa-miR-4673
- hsa-miR-551b-5p
- hsa-miR-660-3p
- hsa-miR-4667-3p
- hsa-miR-6165
- hsa-miR-4755-3p
- hsa-miR-6879-3p
- hsa-miR-761
- hsa-miR-1268a
- hsa-miR-4765

microRNA set: RETSAT
